# lymphocyte migration into lymphoid organs

Organism: Homo sapiens
Source: Harmonizome dataset GO Biological Process Annotations 2023
Set type: biological process
Association: gene-biological process associations from curated gene annotations
Measurement: association by literature curation

The movement of a lymphocyte within the lymphatic system into lymphoid organs such as lymph nodes, spleen or Peyer's patches, and its subsequent positioning within defined functional compartments such as sites of cell activation by antigen. (Gene Ontology, GO_0097021)

Genes (7):
RET, NEDD9, FUT7, FUT4, WNK1, CRTAM, CCR7

Link: http://amigo.geneontology.org/amigo/term/GO_0097021
